Organism: Mus musculus
Source: miEAA, GO Annotations indirect mature

microRNAs (114):
- mmu-miR-466b-3p
- mmu-miR-30e-5p
- mmu-miR-3082-5p
- mmu-miR-721
- mmu-miR-207
- mmu-miR-470-5p
- mmu-miR-466m-3p
- mmu-miR-758-3p
- mmu-miR-143-3p
- mmu-miR-27a-5p
- mmu-miR-302b-3p
- mmu-miR-130a-3p
- mmu-miR-665-3p
- mmu-miR-24-3p
- mmu-miR-105
- mmu-miR-466o-3p
- mmu-miR-224-5p
- mmu-miR-1b-5p
- mmu-miR-183-5p
- mmu-miR-297b-3p
- mmu-miR-466c-3p
- mmu-miR-181a-5p
- mmu-miR-546
- mmu-miR-301b-3p
- mmu-miR-223-3p
- mmu-miR-124-3p
- mmu-miR-3065-5p
- mmu-miR-291a-3p
- mmu-miR-466a-3p
- mmu-miR-466n-5p
- mmu-miR-5135
- mmu-miR-669c-3p
- mmu-miR-329-3p
- mmu-miR-1843a-3p
- mmu-miR-301a-3p
- mmu-miR-17-5p
- mmu-miR-466i-5p
- mmu-miR-344d-3p
- mmu-miR-10b-5p
- mmu-miR-709
- mmu-miR-344e-3p
- mmu-miR-467b-5p
- mmu-miR-7b-5p
- mmu-miR-703
- mmu-miR-467g
- mmu-miR-466d-3p
- mmu-miR-343
- mmu-miR-466m-5p
- mmu-miR-466q
- mmu-miR-669m-5p
- mmu-miR-467f
- mmu-miR-149-5p
- mmu-miR-21a-3p
- mmu-miR-26a-5p
- mmu-miR-467h
- mmu-miR-340-5p
- mmu-miR-186-5p
- mmu-miR-29a-3p
- mmu-miR-210-3p
- mmu-miR-362-5p
- mmu-miR-155-5p
- mmu-miR-205-5p
- mmu-miR-7a-1-3p
- mmu-miR-324-3p
- mmu-miR-466i-3p
- mmu-miR-136-5p
- mmu-miR-466h-5p
- mmu-miR-1896
- mmu-miR-466l-5p
- mmu-miR-5101
- mmu-miR-466d-5p
- mmu-miR-129-5p
- mmu-miR-466f
- mmu-miR-466k
- mmu-miR-295-3p
- mmu-miR-292a-5p
- mmu-miR-290a-5p
- mmu-miR-298-5p
- mmu-miR-3067-5p
- mmu-miR-22-3p
- mmu-miR-3102-3p
- mmu-miR-15a-5p
- mmu-miR-3103-3p
- mmu-miR-362-3p
- mmu-miR-34b-5p
- mmu-miR-712-5p
- mmu-miR-706
- mmu-miR-466f-3p
- mmu-miR-377-3p
- mmu-miR-3064-3p
- mmu-miR-466p-3p
- mmu-miR-10a-5p
- mmu-miR-1955-3p
- mmu-miR-302a-3p
- mmu-miR-1894-5p
- mmu-miR-5125
- mmu-miR-339-5p
- mmu-miR-294-3p
- mmu-miR-466j
- mmu-miR-1897-5p
- mmu-miR-130b-3p
- mmu-miR-710
- mmu-miR-1905
- mmu-miR-302d-3p
- mmu-miR-342-3p
- mmu-miR-410-3p
- mmu-miR-3073a-5p
- mmu-miR-466e-3p
- mmu-miR-467e-5p
- mmu-miR-7a-2-3p
- mmu-miR-139-5p
- mmu-miR-1938
- mmu-miR-3059-5p
- mmu-miR-3110-5p

microRNA set: fatty acid metabolic process (GO:0006631)
